Structure: MSaaaapa
Species: Caenorhabditis elegans
Database: WormBase anatomy annotations
Description: embryonic cell
Identifier: WBbt:0006349
Parent terms: is a embryonic cell

Genes expressed here (6):
- ceh-41 (Homeobox domain-containing protein): WBPaper00040986
- egl-18 (Putative transcription factor egl-18): WBPaper00004833
- elt-6 (Transcription factor elt-6): WBPaper00004833
- hlh-1 (Myoblast determination protein 1 homolog): WBPaper00050855
- myrf-2 (Myelin regulatory factor homolog 2, N-terminal): WBPaper00040986
- pal-1 (Homeobox protein pal-1): WBPaper00040986
